# phosphoribosylformylglycinamidine synthase activity

Organism: Macaca mulatta
Source: Gene Ontology annotations
Aspect: molecular function
Evidence codes: IBA biological aspect of ancestor; IEA electronic annotation

Catalysis of the reaction: N(2)-formyl-N(1)-(5-phospho-D-ribosyl)glycinamide + L-glutamine + ATP + H2O = 2-(formamido)-N(1)-(5-phospho-D-ribosyl)acetamidine + L-glutamate + ADP + 2 H+ + phosphate.

Genes annotated directly (1):
- PFAS (phosphoribosylformylglycinamidine synthase): enables, IBA; IEA

Identifier: GO:0004642
Parent terms: is a carbon-nitrogen ligase activity, with glutamine as amido-N-donor
